Organism: Mus musculus
Source: miEAA, miRTarBase mature

microRNAs (1):
- mmu-miR-124-3p

microRNA set: Phox2a
